Organism: Homo sapiens
Source: Harmonizome dataset GeneRIF Biological Term Annotations
Set type: biological term
Association: gene-biological term associations from literature-supported statements describing functions of genes
Measurement: association by literature curation

Genes (13):
PTPN22, PNLIPRP2, CYP1A2, KDR, CYP3A4, PTGDS, ADIPOQ, FTO, S100A9, VEGFA, CST3, IGF1, PTGS2

Gene set: formula
